Fanconi-Bickel syndrome
Mus musculus, Alliance of Genome Resources disease annotations

A glucose metabolism disease characterized by hepatorenal glycogen accumulation, proximal renal tubular dysfunction, and impaired utilization of glucose and galactose that has material basis in homozygous or compound heterozygous mutations in the SLC2A2 gene on chromosome 3q26.2.

Identifier: DOID:0070562
Synonyms: FBS; glycogenosis, Fanconi type
Parent terms: is a autosomal recessive disease; is a glucose metabolism disease
Evidence codes: IEA electronic annotation

Associated genes (1):
- Slc2a2 (solute carrier family 2 (facilitated glucose transporter), member 2): implicated via orthology, IEA based on SLC2A2 (Hsa)
